# protein carboxyl O-methyltransferase activity

Organism: Xenopus laevis
Source: Gene Ontology annotations
Aspect: molecular function
Evidence codes: IEA electronic annotation; ISS sequence or structural similarity

Catalysis of the transfer of a methyl group to a carboxyl group on a protein.

Genes annotated directly (1):
- dcph1.L (damage control phosphatase 1 L homeolog): enables, ISS; IEA

Further genes annotated to more specific terms (7):
pcmtd2.L icmt.S icmt.L lcmt1.S XB5997770.L lcmt1.L pcmt1.L

Identifier: GO:0051998
Synonyms: protein carboxyl methyltransferase activity
Parent terms: is a protein methyltransferase activity; is a carboxyl-O-methyltransferase activity
Child terms with annotated genes: protein C-terminal carboxyl O-methyltransferase activity (4); protein-L-isoaspartate (D-aspartate) O-methyltransferase activity (3)
